Organism: Rattus norvegicus
Source: Rat Genome Database disease ontology annotations
Evidence codes: ISO sequence orthology

Genes annotated directly (1):
- Grhl2 (grainyhead-like transcription factor 2): ISO from CTD; ISO from OMIM; ISO from ClinVar PMID:12393799; 1 more

Disease: autosomal dominant nonsyndromic deafness 28
An autosomal dominant nonsyndromic deafness that is characterized by postlingual onset with flat or gently downsloping audioprofiles and has material basis in mutation in the GRHL2 gene on chromosome 8q22.
Identifier: DOID:0110557
Synonyms: autosomal dominant deafness 28; AUTOSOMAL DOMINANT NONSYNDROMIC HEARING LOSS 28; DFNA28
Parent terms: is a autosomal dominant nonsyndromic deafness
